Disease: retinoblastoma
Species: Mus musculus
Database: Alliance of Genome Resources disease annotations
Description: A retinal cell cancer and malignant neoplasm of retina and neuroblastoma and neuroendocrine tumors that derives from the tissues of the retina.
Identifier: DOID:768
Synonyms: eye cancer, retinoblastoma; neuroblastoma of retina; RB; RB1; RB - retinoblastoma; Retinal Glioblastoma
Parent terms: is a astroblastoma; is a retinal cell cancer
Child terms with annotated genes: familial retinoblastoma (1)
Evidence codes: IEA electronic annotation

Associated genes (9):
- Cadm2 (cell adhesion molecule 2): marker via orthology, IEA based on CADM2 (Hsa)
- Fas (Fas cell surface death receptor): marker via orthology, IEA based on FAS (Hsa)
- Ifnb1 (interferon beta 1, fibroblast): implicated via orthology, IEA based on IFNB1 (Hsa)
- Kdm1b (lysine (K)-specific demethylase 1B): marker via orthology, IEA based on KDM1B (Hsa)
- Mgmt (O-6-methylguanine-DNA methyltransferase): implicated via orthology, IEA based on MGMT (Hsa)
- Mtr (5-methyltetrahydrofolate-homocysteine methyltransferase): implicated via orthology, IEA based on MTR (Hsa)
- Rb1 (RB transcriptional corepressor 1): implicated via orthology, IEA based on RB1 (Hsa)
- Serpinf1 (serine (or cysteine) peptidase inhibitor, clade F, member 1): implicated via orthology, IEA based on SERPINF1 (Hsa)
- Sncg (synuclein, gamma): marker via orthology, IEA based on SNCG (Hsa)
